Gene set: mmu-miR-208a-5p
Species: Mus musculus
Database: Enrichr library miRTarBase 2017
Set type: experimentally supported targets of a microRNA
Resource: http://mirtarbase.mbc.nctu.edu.tw/

Genes (29):
Frmd6 Kitl Pknox1 Suz12 Reep3 Trim8 Qpct Tmem255a Eno2 Lars2 Cdyl2 ZNF567 Edaradd Fgfr1op2 C21ORF140 Prtg B3galnt1 Gpr35 H2bc11 Cd99l2 Lztfl1 Pik3r1 Csmd1 Bicd2 Opn5
Tmem132c Maml3 Clmn Gprc5b
